# fibrinogen binding

Organism: Bos taurus
Source: Gene Ontology annotations
Aspect: molecular function
Evidence codes: IBA biological aspect of ancestor; IEA electronic annotation; IPI physical interaction

Binding to fibrinogen, a highly soluble hexameric glycoprotein complex that is found in blood plasma and is converted to fibrin by thrombin in the coagulation cascade.

Genes annotated directly (2):
- ITGB3 (integrin subunit beta 3): contributes to, IBA
- F2 (coagulation factor II, thrombin): enables, IPI with UniProtKB:P02671 PMID:12706644; IPI with UniProtKB:P02675 PMID:12706644

Genes annotated directly: enables, IEA (4):
- CDH5 (cadherin 5)
- FBLN1 (fibulin 1)
- CD47 (CD47 molecule)
- THBS1 (thrombospondin 1)

Identifier: GO:0070051
Parent terms: is a protein-containing complex binding
